Organism: Danio rerio
Source: FishEnrichr library GO Biological Process GeneRIF Predicted zscore
Set type: genes predicted for the term from their co-expression with genes already linked to it

Genes (63):
galr2b, avpr1ab, nsfa, pcdh15a, chn1, fgf1a, clstn1, avp, LOC100149700, kif1b, cxcr2, smad9, elavl4, appb, gcgrb, atp6v1h, dclk2a, draxina, sim1a, maptb, mtf1, gas7a, ly86, ldb2a, zic2a,
atp6v1b2b, kiss2, cnr1, pth2, snap25a, hsp90aa1.2, cyp19a1a, get1, appa, diras1a, hsp70.3, vamp2, tcf7l2, atp6v0cb, crhb, pak1, hcrt, gdnfa, cyp21a2, elocb, ifng1r, nr5a1a, asic1a, lurap1, aicda,
ptmab, npas4l, mtbl, fgf23, scube1, cplx2a, trim9, rhoab, chd5, ccdc136b, twsg1a, pdcd4b, cacng2a

Gene list: neuropeptide signaling pathway (GO:0007218)
